Phenotype: increased urine glucose level
Species: Rattus norvegicus
Database: Rat Genome Database, Mammalian Phenotype annotations
Description: a greater amount of glucose in the urine compared to the normal state
Identifier: MP:0001759
Synonyms: glucosuria; glycosuria
Parent terms: is a abnormal urine glucose level

Genes whose perturbation gives this phenotype (4):
- Ctns (cystinosin, lysosomal cystine transporter): PMID:35695380
- Gla (galactosidase, alpha): PMID:29979634
- Ptpn22 (protein tyrosine phosphatase, non-receptor type 22): PMID:25505293
- Wfs1 (wolframin ER transmembrane glycoprotein): PMID:28860598
